# prostaglandin E2 9-reductase activity

Organism: Macaca mulatta
Source: Gene Ontology annotations
Aspect: molecular function
Evidence codes: IEA electronic annotation

Catalysis of the reaction: (5Z,13E)-(15S)-9-alpha,11-alpha,15-trihydroxyprosta-5,13-dienoate + NADP+ = (5Z,13E)-(15S)-11-alpha,15-dihydroxy-9-oxoprosta-5,13-dienoate + NADPH.

Genes annotated directly (1):
- CBR1 (carbonyl reductase 1): enables, IEA

Identifier: GO:0050221
Parent terms: is a oxidoreductase activity, acting on the CH-OH group of donors, NAD or NADP as acceptor
